galactose binding
Gallus gallus, Gene Ontology annotations

Binding to aldohexose galactose (galacto-hexose), a common constituent of many oligo- and polysaccharides.

Identifier: GO:0005534
Parent terms: is a monosaccharide binding
Aspect: molecular function
Evidence codes: IEA electronic annotation

Genes annotated directly (1):
- GALK1 (galactokinase 1): enables, IEA
